CBFA2T2 (Homo sapiens): relations recorded in MSigDB transcription factor motif sets

CBFA2T2 controls expression of ACIN1; ACVR2A; ADD1; AKAP2; ANK3; ANXA8; ARF3; ARHGAP12; ARHGAP15; ARHGAP33; ARHGAP45; ARHGEF2; ARMCX1; ASB7; ASCL4; ATP2A2; AZIN1; B3GNT5; BATF; BATF3; BCAR3; BLOC1S1; BMPR1B; BMPR2; BOC.
CBFA2T2 controls expression of BTG4; C14orf119; C1QTNF6; C1orf198; CACNA2D3; CADM1; CALR; CBL; CCL3; CCL4; CCR1; CD101; CD28; CD6; CD69; CFAP20; CHAD; CNTD1; COA3; COL4A1; COL4A2; COL9A2; CPNE1; CRTAC1; CRTC2.
CBFA2T2 controls expression of CSMD3; CYGB; CYP17A1; CYTIP; DACT1; DIABLO; DNHD1; DRD3; DYNLL1; EDC4; EIF2B3; EIF3J; EIF5A; ELAVL3; EMP1; ENPP1; ENPP2; ENTPD3; EPB41L3; EPC2; ERG; ETF1; EVI2A; EYA1; FCER1G.
CBFA2T2 controls expression of FDCSP; FGD1; FKBP14; FLI1; FN1; FOXF2; FOXN3; FOXP3; GABRA6; GPD1; GPR171; GPX1; GRAP2; GSK3B; GZMB; HDAC9; HEY1; HHIP; HLX; HOATZ; HOXB4; HOXB6; HOXC4; HOXC6; HOXD12.
CBFA2T2 controls expression of HPCAL1; IL13; IL17RE; IL23A; IL3; IL7R; ITGB1BP2; ITGB7; JDP2; JMJD1C; KCNJ1; KCNV2; KCTD15; KRT10-AS1; KRT73; KRTAP6-3; KTN1; LEMD2; LIF; LINC00310; LINS1; LMO2; LPO; LRATD1; LRMDA.
CBFA2T2 controls expression of LRP5; LTBP1; LUC7L; LUZP1; LY9; MADD; MAFG; MAP1LC3A; MAP3K11; MDGA2; MEIOB; MEIS2; MIA2; MIR22HG; MKRN3; MMP13; MPL; MPO; MSI2; MTX1; MYL3; NAPSA; NAV3; NDUFA9; NFIX.
CBFA2T2 controls expression of NFKBIZ; NGB; NHLRC2; NR4A1; NRAS; NRSN1; NRXN1; NSMCE1; NSUN4; NUTF2; ORMDL3; OTOGL; OTP; PAFAH1B1; PALM2; PAX6; PDE3B; PDGFC; PDZD2; PDZK1; PDZRN4; PGF; PHF6; PHOX2B; PICALM.
CBFA2T2 controls expression of PIGV; PITPNC1; PPARG; PPP1R12C; PPP1R14C; PRG4; PROKR1; PRR5L; PSMA1; PTK2B; PTPN22; PTPRS; RAB34; RAB39A; RABGAP1L; RAG1; RAMP2; RASSF2; RGMA; RGS1; RGS18; RHOG; RILPL1; RIN1; RNF19B.
CBFA2T2 controls expression of RNF43; RPA3; RTL3; RUNX1; RUNX2; RYBP; S100A9; SASH3; SCN2A; SCRN1; SDF2L1; SELENOH; SEPTIN9; SGIP1; SHOX2; SLA2; SLC12A6; SLC26A7; SLC2A3; SLC32A1; SLC36A2; SLC37A2; SLC37A4; SNTB2; SOST.
CBFA2T2 controls expression of SOX5; SP6; SPIB; SREBF2; SRSF4; STAT2; STON1; STON1-GTF2A1L; STRC; SULF1; SUPT16H; SUPT4H1; TACSTD2; TAFAZZIN; TAGAP; TBK1; TBX5; TGM4; THBS3; TIGIT; TLCD5; TLE3; TMEM101; TMEM109; TMEM117.
CBFA2T2 controls expression of TMEM151A; TMEM158; TMEM62; TMEM86A; TNFSF4; TP63; TRPM8; TSC22D3; TSSK2; TUBB4A; UBALD2; UBE2E1; UBL3; UQCRFS1; VIM; VRK1; WDR81; WNK4; WWC2-AS2; XCL1; XCL2; ZBTB8A; ZFHX3.
CBFA2T2 has its expression controlled by ATF3; CDX2; CUX1; FOXF2; FOXO1; FOXO4; GTF2A1; GTF2A2; HAND1; HNF1A; JUN; LEF1; MSX1; MYOD1; NF1; PAX4; PDX1; POU2F1; REPIN1; SOX5; SOX9; SRY; TCF12; TCF4; TFAP4.